GO term: negative regulation of plasma cell differentiation
Species: Homo sapiens
Database: Gene Ontology annotations
Description: Any process that stops, prevents or reduces the frequency, rate or extent of plasma cell differentiation.
Identifier: GO:1900099
Synonyms: down regulation of plasma cell differentiation; down-regulation of plasma cell differentiation; downregulation of plasma cell differentiation
Parent terms: is a negative regulation of immune effector process; is a negative regulation of B cell differentiation; is a negative regulation of immune response; is a regulation of plasma cell differentiation
Regulates: negatively regulates plasma cell differentiation
Aspect: biological process
Evidence codes: IDA direct assay

Genes annotated directly (1):
- CR1 (complement C3b/C4b receptor 1 (Knops blood group)): acts upstream of, IDA PMID:22962438
